# striated muscle atrophy

Organism: Rattus norvegicus
Source: Gene Ontology annotations
Aspect: biological process
Evidence codes: ISO sequence orthology; ISS sequence or structural similarity

A process, occurring in striated muscle, that is characterized by a decrease in protein content, fiber diameter, force production and fatigue resistance in response to different conditions such as starvation, aging and disuse.

Genes annotated directly (2):
- Gsn (gelsolin): involved in, ISO
- Myog (myogenin): involved in, ISS; ISO

Further genes annotated to more specific terms (10):
- Asb2 (ankyrin repeat and SOCS box-containing 2)
- Cast (calpastatin)
- Mstn (myostatin)
- Trim63 (tripartite motif containing 63)
- Ppargc1a (PPARG coactivator 1 alpha)
- Il15 (interleukin 15)
- Cflar (CASP8 and FADD-like apoptosis regulator)
- Myod1 (myogenic differentiation 1)
- Actn3 (actinin alpha 3)
- Rps6kb1 (ribosomal protein S6 kinase B1)

Identifier: GO:0014891
Parent terms: is a striated muscle adaptation; is a muscle atrophy
Child terms with annotated genes: skeletal muscle atrophy (11)
